GO term: regulation of cell fate determination
Species: Arabidopsis thaliana
Database: Gene Ontology annotations
Description: Any process that modulates the frequency, rate or extent of cell fate determination.
Identifier: GO:1905933
Parent terms: is a regulation of developmental process; is a regulation of cellular process
Regulates: regulates cell fate determination
Aspect: biological process
Evidence codes: IMP mutant phenotype

Genes annotated directly (1):
- LIF2 (RNA-binding (RRM/RBD/RNP motifs) family protein): involved in, IMP PMID:21304947
